immunodeficiency 97
Rattus norvegicus, Alliance of Genome Resources disease annotations

A T cell and NK cell immunodeficiency that is characterized by variable features and and that has material basis in compound heterozygous mutation in the PIK3CG gene on chromosome 7q22.

Identifier: DOID:0061067
Synonyms: IMD97; immunodeficiency 97 with autoinflammation
Parent terms: is a autosomal recessive disease; is a T cell and NK cell immunodeficiency; is a Hereditary Autoinflammatory Diseases
Evidence codes: IEA electronic annotation

Associated genes (1):
- Pik3cg (phosphatidylinositol-4,5-bisphosphate 3-kinase, catalytic subunit gamma): implicated via orthology, IEA based on PIK3CG (Hsa)
